Organism: Bos taurus
Source: Gene Ontology annotations
Aspect: biological process
Evidence codes: ISS sequence or structural similarity

Genes annotated directly (1):
- NDUFAF7 (NADH:ubiquinone oxidoreductase complex assembly factor 7): involved in, ISS

GO term: peptidyl-arginine methylation, to symmetrical-dimethyl arginine
The process of methylation of peptidyl-arginine to form peptidyl-N(omega),N'(omega)-dimethyl-L-arginine.
Identifier: GO:0019918
Parent terms: is a peptidyl-arginine omega-N-methylation
